Gene list: Endometrial Cancer
Species: Homo sapiens
Database: Enrichr library Elsevier Pathway Collection
Set type: genes taking part in a curated pathway
Resource: http://www.transgene.ru/disease-pathways/

Genes (106):
MAPK1, MLH1, STAT5A, DVL1, CSNK1A1, STAT3, VEGFD, PIK3CA, EGFR, ERBB2, PGR, BCL2L1, LEF1, EP300, VEGFC, INS, JAK1, FOXO1, CLDN4, SHC1, MAPK8, BRCA1, CREB1, ERBB3, CLDN3,
MSH2, MYC, BAX, NCOA1, GSK3B, PIK3R1, FLT4, ARID1A, SMARCD1, KDR, MAP2K2, BRAF, HBP1, ACTB, LRP6, SMARCC1, MAP3K5, IRS1, HBEGF, NRG1, CTNNB1, MSH6, MAP2K3, MAPK3, ACTL6A,
BCL2, ERBB4, IGF1R, CDH1, VEGFA, MSH3, GRB2, TCF4, BAD, SMARCD2, EPCAM, MAP2K4, CYCS, SMARCC2, MDM2, APAF1, FGF2, ACTL6B, SMARCA4, NCOA3, SMARCB1, CASP3, CDKN2A, JAK2, ARID1B,
PTEN, EGF, FGFR2, SRC, CREBBP, MAPK9, AXIN1, EZH2, IGF1, APC, LRP5, IGF2, SMARCD3, MAP2K1, MTOR, TP53, PDPK1, MAPK10, KRAS, AKT1, CASP9, FOS, GAB1, CDK6, TGFA,
SOS1, FOXO3, JUN, ESR1, FLT1, CDK4
